Organism: Homo sapiens
Source: miEAA, miRTarBase mature

microRNAs (12):
hsa-miR-4691-5p, hsa-miR-4667-3p, hsa-miR-6779-3p, hsa-miR-216b-5p, hsa-miR-520f-5p, hsa-miR-5193, hsa-miR-4290, hsa-miR-18a-3p, hsa-miR-4762-5p, hsa-miR-3675-3p, hsa-miR-6792-3p, hsa-miR-519d-5p

microRNA set: EPHA6
